Organism: Homo sapiens
Source: miEAA, NPInter precursor

microRNAs (1):
- hsa-mir-30c-1

microRNA set: NONHSAG040781
